Organism: Gallus gallus
Source: Gene Ontology annotations
Aspect: cellular component
Evidence codes: IBA biological aspect of ancestor; IDA direct assay; IEA electronic annotation; ISS sequence or structural similarity

Genes annotated directly (11):
- ACTA2 (actin, alpha 2, smooth muscle, aorta): located in, IDA (part of mesenchymal stem cell) PMID:10633868
- ACTN2 (actinin alpha 2): located in, IDA PMID:12356918; IEA
- CDC42 (cell division cycle 42): located in, ISS; IEA
- EN2 (engrailed homeobox 2): located in, IDA PMID:16267555
- IGF2BP1 (insulin like growth factor 2 mRNA binding protein 1): located in, IDA PMID:16306994; IEA
- KITLG (KIT ligand): located in, ISS; IEA
- PALM (paralemmin): is active in, IBA | located in, IEA; ISS PMID:9813098
- PODXL (podocalyxin like): located in, IEA; ISS
- RIPOR2 (RHO family interacting cell polarization regulator 2): located in, IEA; ISS
- TENM2 (teneurin transmembrane protein 2): located in, IDA PMID:12361962; IEA
- VIL1 (villin 1): located in, IEA; ISS

Genes annotated directly: is active in, IBA | located in, IEA (7):
RDX, NF2, MSN, MYO10, EZR, PPP1R19B, ERMN

Genes annotated directly: located in, IEA (28):
ENAH, UTRN, SHTN1, FARP1, MYO6, DMD, UNC5C, LOC100857859, DYNC1H1, SLC9A3R1, IQGAP2, MYO3A, RAPGEF3, TM4SF19, SPATA13, MYO1G, ABI2, MTM1, DAG1, FSCN1, FGF13, DNALI1, BAIAP2, WDR34, ITGB1,
FGD4, TUBB3, TWF2

Genes annotated directly: is active in, IBA (5):
GPM6A, NF2L, PPP1R19L, PPP1R9A, SAMD14

Further genes annotated to more specific terms (17):
A0A8V0XW03, FZD3, FZD9, ABITRAM, ITGAV, CIB1, OSBPL3, UBE2K, GAP43, MYO3B, ITGA3, FMR1, ITGB3, SYNE2, ARF6, EPHB1, ANTXR1

GO term: filopodium
Thin, stiff, actin-based protrusion extended by the leading edge of a motile cell such as a crawling fibroblast or amoeba, or an axonal or dendritic growth cone, or a dendritic shaft.
Identifier: GO:0030175
Parent terms: is a actin-based cell projection
Child terms with annotated genes: filopodium membrane (11); filopodium tip (11)
